tnfr1 signaling pathway
Homo sapiens, Harmonizome dataset Biocarta Pathways

Link: http://cgap.nci.nih.gov/Pathways/BioCarta/h_tnfr1Pathway
Set type: pathway
Association: protein-pathway associations from curated pathways
Measurement: association by literature curation

Genes (17):
FADD, BIRC3, CASP2, MADD, LMNB2, TNF, BAG4, TNFRSF1A, LMNB1, CASP8, CASP3, MAP2K4, TRADD, LMNA, CRADD, TRAF2, RIPK1
